Organism: Xenopus tropicalis
Source: Gene Ontology annotations
Aspect: biological process
Evidence codes: IBA biological aspect of ancestor; IEA electronic annotation

Genes annotated directly (1):
- f9 (coagulation factor 9): acts upstream of or within, IEA

Genes annotated directly: involved in, IBA (7):
c1r, c1rl, f12, hgfac, LOC116408674, mmp14, prss12

Further genes annotated to more specific terms (2):
klkb1 plat

GO term: zymogen activation
The proteolytic processing of an inactive enzyme to an active form.
Identifier: GO:0031638
Synonyms: zymogen activation by proteolytic cleavage
Parent terms: is a protein processing
Child terms with annotated genes: plasminogen activation (2)
